# Regulation of endogenous retroelements

Organism: Homo sapiens
Source: Harmonizome dataset Reactome Pathways 2024
Set type: pathway
Association: protein-pathway associations from curated pathways
Measurement: association by literature curation

Genes (111):
ACTB, ACTL6A, ARID1A, ARID1B, ATF7IP, BCL7A, BCL7B, BCL7C, C19orf84, CBX5, CHD3, CHD4, DNMT3A, DNMT3L, DPF1, DPF2, DPF3, EHMT1, EHMT2, GATAD2A, GATAD2B, H2AB1, H2AC14, H2AC18, H2AC20,
H2AC4, H2AC6, H2AC7, H2AJ, H2AX, H2AZ2, H2BC1, H2BC11, H2BC12, H2BC12L, H2BC13, H2BC14, H2BC15, H2BC17, H2BC21, H2BC26, H2BC3, H2BC4, H2BC5, H2BC9, H3-3A, H3C15, H3C8, H4C1, HDAC1,
HDAC2, MBD3, MORC2, MPHOSPH8, MTA1, MTA2, MTA3, MTREX, PIWIL4, PPHLN1, RBBP4, RBBP7, RBM7, SETDB1, SMARCA2, SMARCA4, SMARCB1, SMARCC1, SMARCC2, SMARCD1, SMARCD2, SMARCD3, SMARCE1, SPOCD1, SS18,
SS18L1, SUMO2, TASOR, TRIM28, UBE2I, ZCCHC8, ZNF136, ZNF141, ZNF224, ZNF257, ZNF264, ZNF273, ZNF28, ZNF30, ZNF317, ZNF320, ZNF324, ZNF331, ZNF33A, ZNF354A, ZNF382, ZNF418, ZNF425, ZNF454, ZNF519,
ZNF534, ZNF547, ZNF610, ZNF649, ZNF669, ZNF680, ZNF708, ZNF765, ZNF778, ZNF816, ZNF93

Link: https://reactome.org/PathwayBrowser/#/R-HSA-9842860
